Organism: Homo sapiens
Source: Rat Genome Database disease ontology annotations
Evidence codes: IAGP association of genotype and phenotype

Genes annotated directly (1):
- TXNDC15 (thioredoxin domain containing 15): IAGP from ClinVar; IAGP from OMIM; IAGP from ClinVar PMID:25741868; 1 more

Disease: Meckel syndrome 14
A Meckel syndrome that has material basis in homozygous or compound heterozygous mutation in the TXNDC15 gene on chromosome 5q31.
Identifier: DOID:0070703
Synonyms: MKS14; TXNDC15-RELATED CONDITION
Parent terms: is a autosomal recessive disease; is a Meckel syndrome
